Relations of Homo sapiens TM7SF3 in MSigDB transcription factor motif sets, through Pathway Commons

TM7SF3 has its expression controlled by FOXA1.